# severe nonproliferative diabetic retinopathy

Organism: Danio rerio
Source: Alliance of Genome Resources disease annotations
Evidence codes: IEA electronic annotation

Associated genes (1):
- pdgfrb (platelet-derived growth factor receptor, beta polypeptide): implicated via orthology, IEA based on Pdgfrb (Mmu)

Identifier: DOID:8946
Synonyms: high risk non proliferative diabetic retinopathy; severe NPDR
Parent terms: is a background diabetic retinopathy
